Organism: Caenorhabditis elegans
Source: Gene Ontology annotations
Aspect: biological process
Evidence codes: IBA biological aspect of ancestor

Genes annotated directly (1):
- D1007.15 (Cation-transporting P-type ATPase C-terminal domain-containing protein;Cation_ATPase_C domain-containing protein): involved in, IBA

GO term: magnesium ion transport from cytosol to endoplasmic reticulum
The directed movement of magnesium ion from cytosol to endoplasmic reticulum.
Identifier: GO:0160176
Parent terms: is a cytosol to endoplasmic reticulum transport; is a magnesium ion transmembrane transport
